Compound: Fluphenazine dihydrochloride
Species: Homo sapiens
Database: DSigDB
Evidence: approved drug, ChEMBL activity

Targets (1):
- KCNH2 (potassium voltage-gated channel subfamily H member 2): Potency 501.2 nM
